ZBTB42 (zinc finger and BTB domain containing 42)
Homo sapiens, ChEA3 tissue library, colon

Content: genes co-expressed with the factor in samples of this tissue

Co-expressed genes (300):
AXIN1, TMEM250, TMEM129, APEH, RETREG2, HIRA, KIAA2013, TSPAN17, PPP1R26, RBM15B, AKR7A2, ADCK2, CENPB, UCK1, RNF40, PIGQ, ZNF524, NIBAN2, IRF2BP1, CLIP2, PGAP6, PYGO2, RPS14, RNF187, AKT1,
GNB2, ZNF768, GTPBP6, PCYT2, BTBD6, LRFN4, USP19, SLC66A2, TYSND1, PHETA1, DDR1, RPL18, NELFB, NR2F6, LSM14B, SLC52A2, TMEM115, DNAJC5, CDC34, ADAP1, RABL6, AP1S1, MBD3, RAB40C, UBAC1,
PAQR4, ERI3, BSPRY, RMDN3, ATXN7L3, ECI1, ADPRS, DGCR2, JMJD4, FBXW5, EIF3D, TUBB4B, YKT6, CD2BP2, GMEB2, DVL1, PSKH1, CEP170B, CTBP1, VPS4A, POR, ITPK1, RNF220, GPKOW, B3GALT6,
CAPN15, BTBD2, GID8, KIF1C, MPND, AP000350.10, ESRRA, ARHGEF16, MRPS26, RPL7A, ARF5, AFG2B, RPL12, BZW2, RPL19, MDH2, RCC1L, MRPL49, ATP13A2, VPS26B, ARMC6, SLC25A1, WDR5, ST14, GTF2F1,
SMG5, MTCH1, SEC24C, ITPKA, MCRS1, INTS5, HDHD5, ZNF598, DGKQ, SLC25A6, CDC42BPG, SAMD1, DCAF11, GON7, SLC35B2, RNF224, FRMD8, TMEM101, STK11, ZBED10P, MEX3D, PSMD3, EIF6, SND1, ENTREP2,
ICMT, PRDM12, MFHAS1, MGAT4B, YTHDF1, ADAT3, PDXK, MMP15, UBN1, CIAO1, PACS2, TADA2B, EMC10, CAMSAP3, ALKBH5, RPL8, PRKCZ, UPF1, RALY, KEAP1, RPL14, ABHD12, RPS6KA4, WIPI2, TRAF7,
HEXIM2, VPS51, REPIN1, ZDHHC3, PTPMT1, ZBTB22, ZDHHC5, SUMF2, FN3KRP, AGAP3, LRRC45, KLF16, COX6A1, KCTD5, ECHS1, HINT1, RPS25, RPS10, PFKL, RPS17, IVD, PMPCB, ALKBH4, TSFM, IARS2,
ZNF625-ZNF20, MTA2, RPL27, RTL6, TPRG1L, PTDSS2, HDDC3, MKNK2, AMDHD2, NAXD, NUDCD3, THAP11, RPS3, EEF1E1P1, USP5, LRP5, EVI5L, UBE3C, LTAP1, CDK16, RPS12, MRPS16, EEFSEC, RPL11, TMEM203,
MAP2K2, CORO1B, ALKBH7, UNC45A, BAP1, DDOST, SLBP, TSR3, RGS9BP, GJB2, AP3D1, APH1A, PKP3, MPG, EEF2, MOGS, IQCE, EDF1, EEF1B2, EDC4, RPL31, PPM1G, RPL24, CH507-9B2.5, TATDN2,
TBC1D9B, NR2C2AP, NAXE, EIF3L, PLEKHG4, SRSF9, TCF19, EIF3C, ERBB2, CCDC85C, NOP9, RPL29, HPDL, MTX2, BCAP31, STARD7, ERAL1, GATAD2A, SLC27A4, SAPCD2, PTPA, SPINT1, GIPC1, NFKBIL1, ZNF48,
APMAP, IDH3B, VARS2, PRADC1, MTG2, INTS1, MRPL28, HNRNPF, GLE1, RPL15, SCRIB, BRAT1, PEX5, MAGEF1, EIF3I, SBF1, SLX9, RPS11, MUL1, RPL41, RPL13A, EEF1A1, DAGLA, BCAR1, RPS21,
RBM10, RPL7, TEKTIP1, RPL30, EPHB4, HIGD2A, TRIM35, ANKRD9, FASTKD4, ACTG1, VPS37C, SARS2, RPS18, MTFP1, AP2A1, UBAC2, RXRA, ENTR1, ABCA2, RPS27A, C1orf159, FAM86JP, RPS8, LAMP1, TUFM
